U2-type precatalytic spliceosome
Sus scrofa, Gene Ontology annotations

A spliceosomal complex that is formed by the recruitment of the preassembled U4/U6.U5 tri-snRNP to the prespliceosome. Although all 5 snRNPs are present, the precatalytic spliceosome is catalytically inactive. The precatalytic spliceosome includes many proteins in addition to those found in the U1, U2 and U4/U6.U5 snRNPs.

Identifier: GO:0071005
Synonyms: major precatalytic spliceosome
Parent terms: is a U2-type spliceosomal complex; is a precatalytic spliceosome
Aspect: cellular component
Evidence codes: IEA electronic annotation; ISS sequence or structural similarity

Genes annotated directly (3):
- DHX16 (DEAH-box helicase 16): part of, ISS; IEA
- SNRPD2 (small nuclear ribonucleoprotein D2 polypeptide): part of, ISS
- SNRPE (small nuclear ribonucleoprotein polypeptide E): part of, IEA; ISS

Genes annotated directly: part of, IEA (37):
- SF3B3 (splicing factor 3b subunit 3)
- SART1 (spliceosome associated factor 1, recruiter of U4/U6.U5 tri-snRNP)
- PHF5A (PHD finger protein 5A)
- WBP4 (WW domain binding protein 4)
- PRPF6 (pre-mRNA processing factor 6)
- LOC100739490 (pre-mRNA-splicing factor 38A)
- SF3B2 (splicing factor 3b subunit 2)
- SNRPA1 (small nuclear ribonucleoprotein polypeptide A')
- SF3A3 (splicing factor 3a subunit 3)
- BUD13 (BUD13 homolog)
- LSM5 (LSM5 homolog, U6 small nuclear RNA and mRNA degradation associated)
- SNRPF (small nuclear ribonucleoprotein polypeptide F)
- SF3A2 (splicing factor 3a subunit 2)
- SNIP1 (Smad nuclear interacting protein 1)
- CWC22 (CWC22 spliceosome associated protein homolog)
- SF3B4 (splicing factor 3b subunit 4)
- SF3B5 (splicing factor 3b subunit 5)
- EFTUD2 (elongation factor Tu GTP binding domain containing 2)
- IK (IK cytokine)
- LSM4 (LSM4 homolog, U6 small nuclear RNA and mRNA degradation associated)
- ZMAT2 (zinc finger matrin-type 2)
- LSM3 (LSM3 homolog, U6 small nuclear RNA and mRNA degradation associated)
- PRPF31 (pre-mRNA processing factor 31)
- LOC100624586 (small nuclear ribonucleoprotein-associated protein B)
- MFAP1 (microfibril associated protein 1)
- SMU1 (SMU1 DNA replication regulator and spliceosomal factor)
- LSM2 (LSM2 homolog, U6 small nuclear RNA and mRNA degradation associated)
- PRPF8 (pre-mRNA processing factor 8)
- RBMX2 (RNA binding motif protein X-linked 2)
- SRRM2 (serine/arginine repetitive matrix 2)
- PRPF4 (pre-mRNA splicing tri-snRNP complex factor PRPF4)
- SF3A1 (splicing factor 3a subunit 1)
- TXNL4A (thioredoxin like 4A)
- CWC27 (CWC27 spliceosome associated cyclophilin)
- SNRPG (small nuclear ribonucleoprotein polypeptide G)
- PRPF3 (pre-mRNA processing factor 3)
- SNRPD1 (small nuclear ribonucleoprotein D1 polypeptide)
